46,XY gonadal dysgenesis-motor and sensory neuropathy syndrome
Homo sapiens, Orphanet rare diseases and associated genes

46,XY gonadal dysgenesis-motor and sensory neuropathy syndrome is a rare, genetic, developmental defect during embryogenesis disorder characterized by partial (unilateral testis, persistence of Müllerian duct structures) or complete (streak gonads only) gonadal dysgenesis, usually manifesting with primary amenorrhea in individuals with female phenotype but 46,XY karyotype, and sensorimotor dysmyelinating minifascicular polyneuropathy, which presents with numbness, weakness, exercise-induced muscle cramps, sensory disturbances and reduced/absent deep tendon reflexes. Germ cell tumors (seminoma, dysgerminoma, gonadoblastoma) may develop from the gonadal tissue.

Identifier: ORPHA:168563
Parent terms: is a Syndrome with 46,XY difference of sex development; is a Syndrome with difference of sex development of gynecological interest; is a Rare disorder potentially indicated for kidney transplant

Associated genes (1):
- DHH (desert hedgehog signaling molecule): disease-causing germline mutation(s), PMID:11017805
